GO Biological Process Annotations
Organism: Homo sapiens
Source: Harmonizome
curated annotations of genes with biological processes

PDE4B, PDE4D (negative regulation of relaxation of cardiac muscle; Any process that stops, prevents or reduces the frequency, rate or extent of relaxation of cardiac muscle. (Gene Ontology, GO_1901898))
LYST, VPS4B (endosome to lysosome transport via multivesicular body sorting pathway; The directed movement of substances from endosomes to lysosomes by a pathway in which molecules are sorted into multivesicular bodies, which then fuse with the lysosome. (Gene Ontology, GO_0032510))
TNFAIP3 (negative regulation of nucleotide-binding oligomerization domain containing 1 signaling pathway; Any process that stops, prevents, or reduces the frequency, rate, or extent of the nucleotide-binding oligomerization domain containing 1 (NOD1) pathway. (Gene Ontology, GO_0070429))
EFNA1, HEY1, HEY2 (endocardial cushion to mesenchymal transition involved in heart valve formation; A transition where an endocardial cushion cell loses apical/basolateral polarity, severs intercellular adhesive junctions, degrades basement membrane components and becomes a migratory mesenchymal cell that will contribute to the formation of a cardiac valve. (Gene Ontology, GO_0003199))
LHX1, LHX5 (cerebellar purkinje cell-granule cell precursor cell signaling involved in regulation of granule cell precursor cell proliferation; The process that mediates the transfer of information from Purkinje cells to granule cell precursors resulting in an increase in rate of granule cell precursor cell proliferation. (Gene Ontology, GO_0021937))
BMP4, ERBB2, FOXP3, IHH, SHH (regulation of immature t cell proliferation in thymus; Any process that modulates the frequency, rate or extent of immature T cell proliferation in the thymus. (Gene Ontology, GO_0033084))
RPS3 (positive regulation of dna n-glycosylase activity; Any process that activates or increases the frequency, rate or extent of DNA N-glycosylase activity. (Gene Ontology, GO_1902546))
LRP6 (negative regulation of planar cell polarity pathway involved in ventricular septum morphogenesis; Any process that stops, prevents, or reduces the frequency, rate or extent of planar cell polarity pathway involved in ventricular septum morphogenesis. (Gene Ontology, GO_2000149))
GATA3 (regulation of cell proliferation involved in mesonephros development; Any process that modulates the frequency, rate or extent of cell proliferation involved in mesonephros development. (Gene Ontology, GO_2000606))
SPP1 (negative regulation of collateral sprouting of intact axon in response to injury; Any process that stops, prevents, or reduces the frequency, rate or extent of collateral sprouting of an intact axon as a result of injury to an axon. (Gene Ontology, GO_0048685))
PDCD5 (regulation of protein import into mitochondrial outer membrane; Any process that modulates the frequency, rate or extent of protein import into mitochondrial outer membrane. (Gene Ontology, GO_1903636))
CDCA5, HDAC8, RB1, WAPL (regulation of cohesin localization to chromatin; Any process that modulates the frequency, rate or extent of a process in which a cohesin complex is transported to, or maintained at, a part of a chromosome that is organized into chromatin. (Gene Ontology, GO_0071922))
APOD, CHID1 (negative regulation of cytokine production involved in inflammatory response; Any process that stops, prevents or reduces the frequency, rate or extent of cytokine production involved in inflammatory response. (Gene Ontology, GO_1900016))
ITGA4, ITGB7 (cell-matrix adhesion involved in ameboidal cell migration; The binding of a cell to the extracellular matrix that contributes to the directed movement of an ameboid cell. (Gene Ontology, GO_0003366))
FOXH1, HEYL (negative regulation of androgen receptor activity; Any process that stops, prevents or reduces the frequency, rate or extent of androgen receptor activity. (Gene Ontology, GO_2000824))
DAND5, SHH, SMO (determination of left/right asymmetry in lateral mesoderm; The establishment of the lateral mesoderm with respect to the left and right halves. (Gene Ontology, GO_0003140))
HNF1B, PAX2, PAX8 (negative regulation of mesenchymal cell apoptotic process involved in metanephros development; Any process that stops, prevents or reduces the frequency, rate or extent of mesenchymal cell apoptotic process involved in metanephros development. (Gene Ontology, GO_1900212))
N4BP2L2 (negative regulation of hematopoietic stem cell differentiation; Any process that stops, prevents or reduces the frequency, rate or extent of hematopoietic stem cell differentiation. (Gene Ontology, GO_1902037))
HES1, HES5 (negative regulation of forebrain neuron differentiation; Any process that stops, prevents or reduces the frequency, rate or extent of forebrain neuron differentiation. (Gene Ontology, GO_2000978))
PTPN2 (negative regulation of interleukin-4-mediated signaling pathway; Any process that stops, prevents or reduces the frequency, rate or extent of interleukin-4-mediated signaling pathway. (Gene Ontology, GO_1902215))
ANK3, CAV3, GJA5, PTPN3, RANGRF (regulation of membrane depolarization during action potential; Any process that modulates the rate, frequency or extent of membrane depolarization during an action potential. Membrane depolarization is the process in which membrane potential changes in the depolarizing direction from the resting potential. (Gene Ontology, GO_0098902))
BCL6, FOXP3, NDFIP1, THOC1 (negative regulation of isotype switching; Any process that stops, prevents, or reduces the frequency, rate or extent of isotype switching. (Gene Ontology, GO_0045829))
SLC25A6, TGFB1, TLR2 (modulation by organism of immune response of other organism involved in symbiotic interaction; Any process in which an organism modulates the frequency, rate or extent of the immune response of a second organism, where the two organisms are in a symbiotic interaction. The immune response is any immune system process that functions in the calibrated response of an organism to a potential internal or invasive threat. (Gene Ontology, GO_0052552))
ALB, GHRL, NPY2R (positive regulation of circadian sleep/wake cycle, non-rem sleep; Any process that activates or increases the duration or quality of non-rapid eye movement (NREM) sleep. (Gene Ontology, GO_0046010))
RPS6KB1 (positive regulation of skeletal muscle tissue growth; Any process that activates, maintains or increases the rate of skeletal muscle growth. (Gene Ontology, GO_0048633))
NCK1 (positive regulation of cap-independent translational initiation; Any process that activates or increases the frequency, rate or extent of cap-independent translational initiation. (Gene Ontology, GO_1903679))
BCL2 (negative regulation of retinal cell programmed cell death; Any process that stops, prevents, or reduces the frequency, rate or extent of programmed cell death that occurs in the retina. (Gene Ontology, GO_0046671))
BMP4 (regulation of metanephric s-shaped body morphogenesis; Any process that modulates the frequency, rate or extent of metanephric S-shaped body morphogenesis. (Gene Ontology, GO_2000004))
CYP26B1, TBX1 (positive regulation of tongue muscle cell differentiation; Any process that activates or increases the frequency, rate or extent of tongue muscle cell differentiation. (Gene Ontology, GO_2001037))
AQP2, AVPR1A, PKD2, SIPA1, SNCG, WNT10B (cellular response to water stimulus; Any process that results in a change in state or activity of a cell (in terms of movement, secretion, enzyme production, gene expression, etc.) as a result of a stimulus reflecting the presence, absence, or concentration of water. (Gene Ontology, GO_0071462))
